RO3303470-000
Homo sapiens, Probes & Drugs

Targets (13):
- MAPKAPK2 (MAPK activated protein kinase 2): inhibitor; biochemical pActivity 7.9
- RIPK2 (receptor interacting serine/threonine kinase 2): inhibitor; biochemical pActivity 6.3
- EIF2AK1 (eukaryotic translation initiation factor 2 alpha kinase 1): inhibitor; biochemical pActivity 5.96
- PIP4K2C (phosphatidylinositol-5-phosphate 4-kinase type 2 gamma): inhibitor; biochemical pActivity 5.94
- GAK (cyclin G associated kinase): inhibitor; biochemical pActivity 6.16
- MAPK14 (mitogen-activated protein kinase 14): inhibitor; biochemical pActivity 7.62
- SIK3 (SIK family kinase 3): inhibitor; biochemical pActivity 6.22
- MAPK11 (mitogen-activated protein kinase 11): inhibitor; biochemical pActivity 7.69
- TAOK2 (TAO kinase 2): inhibitor; biochemical pActivity 5.73
- LCK (LCK proto-oncogene, Src family tyrosine kinase): biochemical pActivity 5.75
- SIK2 (salt inducible kinase 2): inhibitor; biochemical pActivity 5.88
- MAPK8 (mitogen-activated protein kinase 8): inhibitor; biochemical pActivity 6.5
- MAPK9 (mitogen-activated protein kinase 9): inhibitor; biochemical pActivity 6.7
